Condensin I-PARP-1-XRCC1 complex
Homo sapiens, Harmonizome dataset CORUM Protein Complexes

Link: http://mips.helmholtz-muenchen.de/genre/proj/corum/complexdetails.html?id=159
Set type: protein complex
Association: protein-protein complex associations from curated complexes
Measurement: association by literature curation

Genes (7):
NCAPD2 NCAPG NCAPH PARP1 SMC2 SMC4 XRCC1
